Organism: Homo sapiens
Source: Enrichr library Reactome 2022
Set type: genes taking part in a curated pathway
Resource: https://reactome.org/download-data

Genes (11):
- AKT1 (AKT serine/threonine kinase 1)
- ZDHHC21 (zDHHC palmitoyltransferase 21)
- CAV1 (caveolin 1)
- DDAH1 (dimethylarginine dimethylaminohydrolase 1)
- CALM1 (calmodulin 1)
- CYGB (cytoglobin)
- DDAH2 (DDAH family member 2, ADMA-independent)
- HSP90AA1 (heat shock protein 90 alpha family class A member 1)
- TACR1 (tachykinin receptor 1)
- LYPLA1 (lysophospholipase 1)
- NANOS3 (nanos C2HC-type zinc finger 3)

Gene set: eNOS Activation R-HSA-203615
